Cell type: Cancer stem cell, Flesh, Sarcoma
Species: Mus musculus
Database: CellMarker 2.0
Papers: PIK3R3, part of the regulatory domain of PI3K, is upregulated in sarcoma stem-like cells and promotes invasion, migration, and chemotherapy resistance. Cell death & disease 2021 (PMID 34321458)
Tissue: Flesh
Condition: Sarcoma

Marker genes (1):
- Prom1 (prominin 1): reported as CD133; experiment (PMID 34321458)
